Organism: Homo sapiens
Source: Probes & Drugs

Targets (10):
- ALDH1A1 (aldehyde dehydrogenase 1 family member A1): biochemical pActivity 4.45
- ALOX15 (arachidonate 15-lipoxygenase): biochemical pActivity 4.6
- FFP: biochemical pActivity 4.5
- HPGD (15-hydroxyprostaglandin dehydrogenase): biochemical pActivity 4.45
- HSD17B10 (hydroxysteroid 17-beta dehydrogenase 10): biochemical pActivity 4.8
- LMNA (lamin A/C): biochemical pActivity 4.5
- MAPT (microtubule associated protein tau): biochemical pActivity 4.35
- NPC1 (NPC intracellular cholesterol transporter 1): biochemical pActivity 5.45
- RAB9A (RAB9A, member RAS oncogene family): biochemical pActivity 5.45
- SMN1 (survival of motor neuron 1, telomeric): biochemical pActivity 4.6

Compound: CL-416300
